Global developmental delay-urogenital anomalies-cerebellar atrophy-cleft palate syndrome
Homo sapiens, Orphanet rare diseases and associated genes

Identifier: ORPHA:726684
Parent terms: is a Syndrome with a cerebellar malformation as a major feature; is a Syndrome with corpus callosum agenesis/dysgenesis as a major feature; is a Multiple congenital anomalies/dysmorphic syndrome-intellectual disability; is a Syndromic urogenital tract malformation; is a Genetic syndrome with corpus callosum agenesis/dysgenesis as a major feature; is a Genetic syndrome with a cerebellar malformation as a major feature; is a Genetic multiple congenital anomalies/dysmorphic syndrome-intellectual disability

Associated genes (1):
- KAT5 (lysine acetyltransferase 5): disease-causing germline mutation(s), PMID:32822602
